Disease: rhizomelic dysplasia, Ain-Naz type
Species: Homo sapiens
Database: GenCC gene-disease validity submissions
Identifier: MONDO:0859203

Genes (1):
- GNPNAT1 (glucosamine-phosphate N-acetyltransferase 1): moderate (autosomal recessive, PanelApp Australia) PMID:32591345
